Organism: Homo sapiens
Source: DSigDB
Evidence: PubChem bioassay activity

Targets (19):
- GRK2 (G protein-coupled receptor kinase 2)
- HCRTR1 (hypocretin receptor 1)
- ATAD5 (ATPase family AAA domain containing 5): Potency 7.3048 uM
- BCL2L1 (BCL2 like 1)
- TSHR (thyroid stimulating hormone receptor)
- USP2 (ubiquitin specific peptidase 2): Potency 10.0 uM
- APAF1 (apoptotic peptidase activating factor 1)
- MCL1 (MCL1 apoptosis regulator, BCL2 family member)
- MDM2 (MDM2 proto-oncogene)
- PPP5C (protein phosphatase 5 catalytic subunit)
- L3MBTL1 (L3MBTL histone methyl-lysine binding protein 1): Potency 0.1995 uM
- KAT2A (lysine acetyltransferase 2A): Potency 11.2202 uM
- BAZ2B (bromodomain adjacent to zinc finger domain 2B): Potency 1.4125 uM
- SENP8 (SUMO peptidase family member, NEDD8 specific)
- MDM4 (MDM4 regulator of p53)
- PLA2G7 (phospholipase A2 group VII)
- APLNR (apelin receptor)
- PPP1CA (protein phosphatase 1 catalytic subunit alpha)
- STK33 (serine/threonine kinase 33)

Compound: SMR000875235
